obstructive nephropathy
Rattus norvegicus, Alliance of Genome Resources disease annotations

A kidney disease characterized by kidney damage and dysfunction resulting from urinary tract obstruction.

Identifier: DOID:0070314
Synonyms: CON; congenital obstructive nephropathy
Parent terms: is a kidney disease
Evidence codes: IEA electronic annotation

Associated genes (3):
- Aqp2 (aquaporin 2): implicated via orthology, IEA based on Aqp2 (Mmu)
- Exoc5 (exocyst complex component 5): implicated via orthology, IEA based on Exoc5 (Mmu)
- Mocos (molybdenum cofactor sulfurase): implicated via orthology, IEA based on Mocos (Mmu)
